# WAY-273668

Organism: Homo sapiens
Source: Probes & Drugs

Targets (9):
- AMPC: biochemical pActivity 4.7
- CRHBP (corticotropin releasing hormone binding protein): biochemical pActivity 5.11
- CRHR2 (corticotropin releasing hormone receptor 2): biochemical pActivity 5.11
- KMT2A (lysine methyltransferase 2A): biochemical pActivity 5.15
- MAPK1 (mitogen-activated protein kinase 1): biochemical pActivity 6.8
- MEN1 (menin 1): biochemical pActivity 5.15
- NPSR1 (neuropeptide S receptor 1): biochemical pActivity 5.0
- RECQL (RecQ like helicase): biochemical pActivity 6.4
- TSHR (thyroid stimulating hormone receptor): biochemical pActivity 5.2
